Relations of Homo sapiens MLC1 in curated interaction databases, through Pathway Commons

MLC1 interacts with ATP1B1 (IntAct) [PMID 22328087]; ATXN10 (IntAct) [PMID 32814053]; CAV1 (BioGRID) [PMID 19931615]; DAPK2 (HPRD) [PMID 10376525]; DR1 (IntAct) [PMID 32814053]; DTNA (BioGRID) [PMID 19931615]; DTNB (BioGRID) [PMID 19931615]; FABP3 (IntAct) [PMID 22328087]; FGFR1 (BioGRID) [PMID 33961781]; FKBP1A (BioGRID) [PMID 19931615]; GFAP (IntAct) [PMID 32814053]; GTF2B (IntAct) [PMID 32814053]; GTF3C3 (IntAct) [PMID 32814053]; HSPB1 (IntAct) [PMID 32814053]; JPH3 (IntAct) [PMID 32814053]; KCNJ10 (BioGRID) [PMID 17628813, 19931615]; KDM1A (IntAct/BioGRID) [PMID 23455924]; KIF1B (IntAct) [PMID 32814053]; LETM1 (BioGRID) [PMID 33961781]; MDC1 (BioGRID) [PMID 33961781]; MYLK (BioGRID) [PMID 10092231]; MZT2B (BioGRID) [PMID 33961781]; NEFL (IntAct) [PMID 32814053]; NOMO1 (BioGRID) [PMID 33961781]; PRMT6 (IntAct/BioGRID) [PMID 23455924].
MLC1 interacts with PRPS1 (IntAct) [PMID 32814053]; PTGES2 (BioGRID) [PMID 33961781]; RNF11 (IntAct) [PMID 32814053]; ROCK1 (BioGRID) [PMID 23082153]; SNTA1 (BioGRID) [PMID 19931615]; TARDBP (IntAct) [PMID 32814053]; TPT1 (HPRD) [PMID 12149273]; VAMP3 (BioGRID) [PMID 33961781]; WFS1 (IntAct) [PMID 32814053]; YTHDF1 (BioGRID) [PMID 33961781].
MLC1 is in a complex with AQP4 (CORUM) [PMID 22328087]; ATP1B1 (CORUM) [PMID 22328087]; HEPACAM (CORUM) [PMID 22328087]; KCNJ10 (CORUM) [PMID 22328087]; SNTG1 (CORUM) [PMID 22328087]; TRPV4 (CORUM) [PMID 22328087].